# KEGG_VIRAL_MYOCARDITIS

Organism: Homo sapiens
Source: MSigDB 2026.2.Hs, KEGG legacy pathways

Viral myocarditis. Myocarditis is a cardiac disease associated with inflammation and injury of the myocardium. It results from various etiologies, both noninfectious and infectious, but coxsackievirus B3 (CVB3) is still considered the dominant etiological agent. Myocarditis may be caused by direct cytopathic effects of virus, a pathologic immune response to persistent virus, or autoimmunity triggered by the viral infection. The virus enters the myocyte through internalization of the coxsackie-adenoviral receptor (CAR) and its coreceptor, decay-accelerating factor (DAF). Viral proteases cleave various proteins in the host cell. One example is viral protease 2A, which cleaves eukaryote initiation factor 4G (eIF4G) and the dystrophin protein, resulting in a complete shutdown of cap-dependent RNA translation and cytoskeletal destruction in infected cardiomyocytes, respectively. CVB3 also cleaves the member of the Bcl-2 family Bid, leading to apoptosis. CVB3 infection also induces the cleavage of cyclin D protein through a proteasome-dependent pathway, leading to the host cell-growth arrest. Viral infection and necrosis of myocytes may lead to the release of intracellular antigens, resulting in activation of self-reactive T cells. CVB infection is a significant cause of dilated cardiomyopathy (DCM) as well as myocarditis. Epidemiologically, myocarditis underlies a significant portion of patients with DCM.

Members (70):
- ABL1 (ABL proto-oncogene 1, non-receptor tyrosine kinase)
- ABL2 (ABL proto-oncogene 2, non-receptor tyrosine kinase)
- ACTB (actin beta)
- ACTG1 (actin gamma 1)
- BID (BH3 interacting domain death agonist)
- CASP3 (caspase 3)
- CASP8 (caspase 8)
- CASP9 (caspase 9)
- CAV1 (caveolin 1)
- CCND1 (cyclin D1)
- CD28 (CD28 molecule)
- CD40 (CD40 molecule)
- CD40LG (CD40 ligand)
- CD55 (CD55 molecule (Cromer blood group))
- CD80 (CD80 molecule)
- CD86 (CD86 molecule)
- CXADR (CXADR cell adhesion molecule)
- CYCS (cytochrome c, somatic)
- DAG1 (dystroglycan 1)
- DMD (dystrophin)
- EIF4G1 (eukaryotic translation initiation factor 4 gamma 1)
- EIF4G2 (eukaryotic translation initiation factor 4 gamma 2)
- EIF4G3 (eukaryotic translation initiation factor 4 gamma 3)
- FYN (FYN proto-oncogene, Src family tyrosine kinase)
- HLA-A (major histocompatibility complex, class I, A)
- HLA-B (major histocompatibility complex, class I, B)
- HLA-C (major histocompatibility complex, class I, C)
- HLA-DMA (major histocompatibility complex, class II, DM alpha)
- HLA-DMB (major histocompatibility complex, class II, DM beta)
- HLA-DOA (major histocompatibility complex, class II, DO alpha)
- HLA-DOB (major histocompatibility complex, class II, DO beta)
- HLA-DPA1 (major histocompatibility complex, class II, DP alpha 1)
- HLA-DPB1 (major histocompatibility complex, class II, DP beta 1)
- HLA-DQA1 (major histocompatibility complex, class II, DQ alpha 1)
- HLA-DQA2 (major histocompatibility complex, class II, DQ alpha 2)
- HLA-DQB1 (major histocompatibility complex, class II, DQ beta 1)
- HLA-DRA (major histocompatibility complex, class II, DR alpha)
- HLA-DRB1 (major histocompatibility complex, class II, DR beta 1)
- HLA-DRB3 (major histocompatibility complex, class II, DR beta 3)
- HLA-DRB4 (major histocompatibility complex, class II, DR beta 4)
- HLA-DRB5 (major histocompatibility complex, class II, DR beta 5)
- HLA-E (major histocompatibility complex, class I, E)
- HLA-F (major histocompatibility complex, class I, F)
- HLA-G (major histocompatibility complex, class I, G)
- ICAM1 (intercellular adhesion molecule 1)
- ITGAL (integrin subunit alpha L)
- ITGB2 (integrin subunit beta 2)
- LAMA2 (laminin subunit alpha 2)
- MYH1 (myosin heavy chain 1)
- MYH10 (myosin heavy chain 10)
- MYH11 (myosin heavy chain 11)
- MYH13 (myosin heavy chain 13)
- MYH14 (myosin heavy chain 14)
- MYH15 (myosin heavy chain 15)
- MYH2 (myosin heavy chain 2)
- MYH3 (myosin heavy chain 3)
- MYH4 (myosin heavy chain 4)
- MYH6 (myosin heavy chain 6)
- MYH7 (myosin heavy chain 7)
- MYH7B (myosin heavy chain 7B)
- MYH8 (myosin heavy chain 8)
- MYH9 (myosin heavy chain 9)
- PRF1 (perforin 1)
- RAC1 (Rac family small GTPase 1)
- RAC2 (Rac family small GTPase 2)
- RAC3 (Rac family small GTPase 3)
- SGCA (sarcoglycan alpha)
- SGCB (sarcoglycan beta)
- SGCD (sarcoglycan delta)
- SGCG (sarcoglycan gamma)

Exact source: hsa05416
